Relations of Homo sapiens UBLCP1 in MSigDB transcription factor motif sets, through Pathway Commons

UBLCP1 has its expression controlled by ELK1.